Organism: Mus musculus
Source: CellMarker 2.0
Tissue: Embryo
Condition: normal

Marker genes (8):
- Nanog (Nanog homeobox): experiment (PMID 33378329)
- Foxa2 (forkhead box A2): experiment (PMID 33378329)
- Lifr (LIF receptor alpha): experiment (PMID 33378329)
- Fgf4 (fibroblast growth factor 4): experiment (PMID 33378329)
- Sox17 (SRY (sex determining region Y)-box 17): experiment (PMID 33378329)
- Gata6 (GATA binding protein 6): experiment (PMID 33378329)
- Sox2 (SRY (sex determining region Y)-box 2): experiment (PMID 33378329)
- Gata4 (GATA binding protein 4): experiment (PMID 33378329)

Cell type: Inner cell mass, Embryo
Cell Ontology: CL:2000020
Papers: Single-cell RNA-seq analysis of mouse preimplantation embryos by third-generation sequencing. PLoS biology 2020 (PMID 33378329)
